decreased blood uric acid level
Rattus norvegicus, Rat Genome Database, Mammalian Phenotype annotations

reduced concentration in the blood of the final oxidation product of purine catabolism in humans and primates, but which in rodents and most other mammals is normally is further oxidized by uricase to allantoin that is excreted in the urine

Identifier: MP:0008822
Synonyms: hypouricaemia; hypouricemia; reduced blood uric acid level
Parent terms: is a abnormal blood uric acid level

Genes whose perturbation gives this phenotype (1):
- Fh (fumarate hydratase): PMID:27556703
